microRNA set: GACACCU
Species: Rattus norvegicus
Database: miEAA, miRBase Seed family mature

microRNAs (1):
rno-miR-667-3p
